Organism: Homo sapiens
Source: miEAA, miRTarBase mature

microRNAs (45):
hsa-miR-125b-2-3p hsa-miR-1267 hsa-miR-1273h-5p hsa-miR-1288-5p hsa-miR-149-3p hsa-miR-30b-3p hsa-miR-30c-1-3p hsa-miR-30c-2-3p hsa-miR-3122 hsa-miR-3135b hsa-miR-3144-3p hsa-miR-3652 hsa-miR-3664-5p hsa-miR-367-5p hsa-miR-3689a-3p hsa-miR-3689b-3p hsa-miR-3689c hsa-miR-383-3p hsa-miR-3913-5p hsa-miR-3974 hsa-miR-4423-5p hsa-miR-4430 hsa-miR-4433a-3p hsa-miR-4457 hsa-miR-450a-1-3p
hsa-miR-4668-5p hsa-miR-4728-5p hsa-miR-4768-3p hsa-miR-513b-5p hsa-miR-561-3p hsa-miR-5693 hsa-miR-6089 hsa-miR-624-3p hsa-miR-6501-5p hsa-miR-6513-5p hsa-miR-6779-5p hsa-miR-6780a-5p hsa-miR-6785-5p hsa-miR-6788-5p hsa-miR-6799-5p hsa-miR-6883-5p hsa-miR-7106-5p hsa-miR-7112-5p hsa-miR-744-3p hsa-miR-887-5p

microRNA set: ZNF713
